cell migration involved in kidney development (GO:0035787)
Mus musculus, miEAA, GO Annotations indirect mature

microRNAs (8):
- mmu-miR-223-3p
- mmu-miR-329-3p
- mmu-miR-362-3p
- mmu-miR-466f-3p
- mmu-miR-466q
- mmu-miR-467f
- mmu-miR-669c-3p
- mmu-miR-7b-5p
